# KDM2A (lysine demethylase 2A)

Organism: Homo sapiens
Source: ChEA3 tissue library, lung
Content: genes co-expressed with the factor in samples of this tissue

Co-expressed genes (300):
SUN1, SRRM2, CRAMP1, TYK2, SF1, UPF1, TAF1C, TENT4A, NUMA1, CEP164, REXO1, SBNO2, KMT2D, ILF3, ACIN1, MBD6, PRRC2A, CPSF7, RANBP10, ATP13A1, MLLT6, ATXN1L, DDX39B, ZNF740, SNRNP70,
DHX38, DCAF8, CMTR1, CUL9, ANAPC2, FBRS, RBM25, SIN3B, GGA3, RPRD1B, FHOD1, DROSHA, LENG8, SH2B1, ZCCHC14, CREBBP, PRP4K, SETD1B, RP11-488L18.4, OGA, GIGYF1, SRCAP, ZMIZ2, MAPK8IP3, UBP1,
CABIN1, MYSM1, HNRNPU, MINK1, AKAP8, EHBP1L1, EP400, CTNND1, DIDO1, MLLT1, ASXL1, NPHP4, FOXJ3, KHNYN, ZNF862, TAOK2, TMEM259, FBRSL1, TUBGCP6, TNK2, HTT, PHF2, SRRT, PIEZO1, PXN,
BAG6, PRRC2B, RNF44, DYNLL2, EML3, RERE, SYNGAP1, HDAC7, NSUN2, PPIL2, SON, INTS1, TAP2, SAFB, SKI, FNBP4, PRKAA1, DDX17, SPTAN1, HNRNPM, REV1, SEC16A, SAFB2, RBM33, SSH3,
POM121, PPP1R13B, SKIC2, UBR4, CLASRP, PLD2, PURB, SFPQ, SMURF1, NBEAL2, GABBR1, POLR2A, ITPR3, CHERP, CLK2, TJAP1, MCM3AP, MOV10, PTBP1, ZXDC, CLUH, PRPF8, PBX2, TSC2, SGSM2,
CDC42BPG, RAVER1, DOT1L, USP19, STK36, RGL3, XRCC3, PUM2, SNRNP200, KCNC3, ESRP2, CNTROB, CC2D1B, TNPO2, KMT2B, DNM2, SFSWAP, FUS, OGT, YTHDC1, CNOT12, INO80E, CHD3, ESYT2, CHKA,
UBTF, PPP6R3, MICALL2, ZNF841, DCAF15, BRD2, MAML1, TRRAP, CCNL2, MYBBP1A, ZBTB40, CILP2, MYH9, HP1BP3, DYNC1LI2, PTPRF, CDK13, BRPF3, MAN2C1, SYNCRIP, RP11-2C24.9, HNRNPA2B1, EDC4, EP300, SRSF1,
PLEKHG4, SLC7A6, MNMIP1, GATAD2A, SMG5, PKN2, STX16, POGZ, PAXBP1, RCOR1, SNAPC4, ZNF783, RAP1GAP2, EIF4G1, TJP2, ARFGAP1, ANO8, LSM14B, NDOR1, TNRC18, SRSF5, THBS3, RNF31, NUFIP2, AKAP1,
DIAPH1, WDR6, WDR90, ATXN2L, CEP170B, PITPNM1, PABPC4, RBM6, RP11-958N24.1, TCF20, KMT5B, HIP1R, ADAR, PALS1, LRCH4, ENGASE, ATAD3B, DHX16, PCNX3, WNT9A, RALGAPB, JMJD7-PLA2G4B, CTDSP2, SPEN, ARHGEF11,
TRIM25, ADCY7, SBF1, SF3A1, TOP1, ZNF316, DNMT1, GOLGA8A, CAMKK2, NUP153, PAN2, EIF3B, PPP6R2, VAV2, RP11-110I1.5, U2AF2, HUWE1, TAF15, PICALM, MDC1, RUNX1, RP11-206L10.2, RNF40, EWSR1, ATN1,
LMTK2, USP36, MCL1, ACTR2, CCDC93, ZNF282, STK11IP, AHSA2P, CNNM4, TPCN1, DVL3, RAB11FIP3, PPL, UBE3C, TAF4, GSE1, HNRNPD, ZNF664, AFDN, SMARCA4, SMCR8, HNRNPUL2-BSCL2, APLP2, MGRN1, ANKFY1,
TCERG1, MEGF6, GAK, INO80, PRR12, TRAPPC14, NEU3, RXRB, NOP9, CDK11B, TFCP2, CDK11A, BRD4, TMEM94, DYRK1A, RNF169, PI4K2B, ARHGEF17, PHF8, LARP4B, FAM193B, PTPN1, ZNF142, OXSR1, RBM26
